embryonic skeletal joint morphogenesis (GO:0060272)
Homo sapiens, miEAA, GO Annotations indirect mature

microRNAs (6):
- hsa-miR-106a-5p
- hsa-miR-200c-3p
- hsa-miR-21-5p
- hsa-miR-29b-3p
- hsa-miR-451a
- hsa-miR-93-5p
